Disease: developmental and epileptic encephalopathy 50
Species: Xenopus tropicalis
Database: Alliance of Genome Resources disease annotations
Description: A developmental and epileptic encephalopathy characterized by delayed psychomotor development, early-onset seizures, severe developmental regression, and normocytic anemia that has material basis in homozygous or compound heterozygous mutation in the CAD gene on chromosome 2p23.
Identifier: DOID:0080419
Synonyms: carbohydrate deficient glycoprotein syndrome type Iz; CDG1Z; CDG-Iz; CDG syndrome type Iz; congenital disorder of glycosylation type 1Z; congenital disorder of glycosylation type Iz
Parent terms: is a early infantile epileptic encephalopathy; is a autosomal recessive disease; is a developmental and epileptic encephalopathy; is a congenital disorder of glycosylation
Evidence codes: IEA electronic annotation

Associated genes (1):
- cad (carbamoyl-phosphate synthetase 2, aspartate transcarbamylase, and dihydroorotase): implicated via orthology, IEA based on CAD (Hsa)
